steroid metabolic process (GO:0008202)
Caenorhabditis elegans, WormEnrichr library Coexpression Predicted GO Biological Process 2018

Set type: genes predicted for the term from their co-expression with genes already linked to it

Genes (146):
vha-6 sma-4 unc-22 kin-16 R07E3.1 mdh-2 rhr-1 gba-1 gtl-1 elo-2 gly-5 pcp-3 R09F10.1 cept-1 inx-16 fshr-1 avr-15 Y32F6B.1 nkb-3 gcp-2.1 saeg-1 gta-1 pcp-4 hlh-11 F21G4.1
apy-1 glo-4 ctsa-3.1 prk-1 gob-1 sma-10 mrp-3 haf-4 adt-2 smp-2 got-1.2 AC3.5 aagr-1 isp-1 pgp-3 lfe-2 bas-1 art-1 gcy-12 ceh-18 gpd-2 hpd-1 acox-1.4 pcp-1 lipl-5
Y32F6A.4 haf-9 C04E12.4 ctsa-1.2 slc-36.2 Y47G6A.5 tmem-135 ucr-1 abt-4 Y70G10A.3 sma-6 Y92H12A.2 vha-5 ctsa-2 atp-3 F01G4.6 bar-1 abhd-3.2 sgk-1 abt-2 pmt-1 F56F10.1 mans-2 K12H4.7 itr-1
kcc-2 asp-5 asm-2 strt-10 elo-6 C18B2.5 sulp-7 tdo-2 atp-5 mca-2 aqp-7 Y16B4A.2 pbo-4 asp-2 ppm-2 ace-2 gas-1 slc-25A10 pgp-11 asb-2 cnnm-2 sesn-1 nhx-8 nhx-2 pcp-2
cyp-33E1 cbl-1 fat-6 nhr-80 cyp-35A2 F54D1.6 dbt-1 snf-3 fozi-1 prdh-1 C01B10.3 fbp-1 ldp-1 fbl-1 csq-1 aman-3 catp-5 nspg-6 C38H2.2 trak-1 mgl-2 pept-1 K11H3.3 F09G2.1 aagr-2
cpz-2 C26B9.5 vha-4 tax-6 elo-5 pqm-1 srdh-1 acl-7 F35C8.5 cpna-1 catp-7 mrp-1 zipt-2.1 cyc-1 B0303.11 vha-14 bcat-1 F32D8.13 dhs-28 zipt-13 spl-1
